SUT1 (Sut1p)
Saccharomyces cerevisiae, TFLink, small-scale evidence

Targets (19):
- RHO5 (Rho family GTPase RHO5): tag visualisation by enzyme assay [Yeastract]; PMID 23223039, 24170807
- HAP4 (transcription factor HAP4): array technology/partial DNA sequence identification by hybridization,tag visualisation by enzyme assay [Yeastract]; PMID 24170807, 23223039, 23810556, 16880382
- PRR2 (serine/threonine protein kinase PRR2): tag visualisation by enzyme assay [Yeastract]; PMID 23223039, 23872066, 24170807
- MSN4 (stress-responsive transcriptional activator MSN4): array technology/partial DNA sequence identification by hybridization,tag visualisation by enzyme assay [Yeastract]; PMID 23223039, 23810556, 24170807
- GAT2 (Gat2p): tag visualisation by enzyme assay [Yeastract]; PMID 23223039, 24170807
- NCE102 (Nce102p): array technology/partial DNA sequence identification by hybridization,tag visualisation by enzyme assay [Yeastract]; PMID 24170807, 23223039, 16880382
- UPC2 (Upc2p): array technology/partial DNA sequence identification by hybridization,tag visualisation by enzyme assay [Yeastract]; PMID 24170807, 16880382, 26448198
- SCT1 (bifunctional glycerol-3-phosphate/glycerone-phosphate O-acyltransferase SCT1): tag visualisation by enzyme assay [Yeastract]; PMID 23223039, 24170807
- ANB1 (translation elongation factor eIF-5A): array technology/partial DNA sequence identification by hybridization,northern blot [Yeastract]; PMID 11401714, 24170807, 16880382
- MGA1 (Mga1p): tag visualisation by enzyme assay [Yeastract]; PMID 23223039, 24170807
- FUS1 (Fus1p): tag visualisation by enzyme assay [Yeastract]; PMID 23872066, 24170807
- YML083C (uncharacterized protein): northern blot [Yeastract]; PMID 24170807, 12673627
- FLO11 (Flo11p): tag visualisation by enzyme assay [Yeastract]; PMID 23223039, 24170807
- DAN1 (Dan1p): array technology/partial DNA sequence identification by hybridization,northern blot [Yeastract]; PMID 11401714, 23810556, 24170807
- SUT1 (Sut1p): array technology/partial DNA sequence identification by hybridization,tag visualisation by enzyme assay [Yeastract]; PMID 24170807, 23223039, 20385592, 16880382
- RHO3 (Rho family GTPase RHO3): tag visualisation by enzyme assay [Yeastract]; PMID 23223039, 24170807
- FHN1 (Fhn1p): array technology/partial DNA sequence identification by hybridization,tag visualisation by enzyme assay [Yeastract]; PMID 24170807, 16880382, 26448198
- STO1 (Sto1p): array technology/partial DNA sequence identification by hybridization,tag visualisation by enzyme assay [Yeastract]; PMID 24170807, 23223039, 20385592, 16880382
- NPR1 (serine/threonine protein kinase NPR1): tag visualisation by enzyme assay [Yeastract]; PMID 24170807, 26448198
